Organism: Homo sapiens
Source: Enrichr library Rummagene kinases
Set type: gene sets mined from supplementary tables of open-access papers
Resource: https://rummagene.com/

Genes (13):
EPHA5 EVX1 EVX2 GDF7 GRIN3A MYOCD NOS1 PDLIM5 SALL3 SLC45A3 SP8 STARD3NL ZNF880

Set: PMC4590705-13062 2015 86 MOESM1 ESM.xlsx-Gene A - ATM-Amplified Upregulated Genes B Identified As Synthetic Lethal With Gene A Deletion Downregulation ATM
Study: PMC4590705
